s-phase
Homo sapiens, Harmonizome dataset Phosphosite Textmining Biological Term Annotations

The cell cycle phase, following G1, during which DNA synthesis takes place. (Gene Ontology, GO_0051320)

Set type: biological term
Association: protein-biological term associations by occurrence of biological term in abstracts of publications describing phosphosite on protein
Measurement: association by text-mining

Genes (148):
- ABL1 (ABL proto-oncogene 1, non-receptor tyrosine kinase)
- AKAP12 (A-kinase anchoring protein 12)
- AKT1 (AKT serine/threonine kinase 1)
- ANKRD17 (ankyrin repeat domain 17)
- APP (amyloid beta precursor protein)
- ARID4A (AT-rich interaction domain 4A)
- ATF2 (activating transcription factor 2)
- ATM (ATM serine/threonine kinase)
- ATR (ATR checkpoint kinase)
- BAD (BCL2 associated agonist of cell death)
- BCL2 (BCL2 apoptosis regulator)
- BID (BH3 interacting domain death agonist)
- BIRC5 (baculoviral IAP repeat containing 5)
- BLM (BLM RecQ like helicase)
- BRCA1 (BRCA1 DNA repair associated)
- CAMK2A (calcium/calmodulin dependent protein kinase II alpha)
- CAMK2G (calcium/calmodulin dependent protein kinase II gamma)
- CCND1 (cyclin D1)
- CCNE1 (cyclin E1)
- CDC25A (cell division cycle 25A)
- CDC25C (cell division cycle 25C)
- CDC6 (cell division cycle 6)
- CDK1 (cyclin dependent kinase 1)
- CDK2 (cyclin dependent kinase 2)
- CDK2AP1 (cyclin dependent kinase 2 associated protein 1)
- CDKN1A (cyclin dependent kinase inhibitor 1A)
- CDKN1B (cyclin dependent kinase inhibitor 1B)
- CDT1 (chromatin licensing and DNA replication factor 1)
- CEBPB (CCAAT enhancer binding protein beta)
- CHEK1 (checkpoint kinase 1)
- CHEK2 (checkpoint kinase 2)
- CHUK (component of inhibitor of nuclear factor kappa B kinase complex)
- CIZ1 (CDKN1A interacting zinc finger protein 1)
- CREB1 (cAMP responsive element binding protein 1)
- CUX1 (cut like homeobox 1)
- DBF4 (DBF4-CDC7 kinase regulatory subunit)
- DCLRE1C (DNA cross-link repair 1C)
- DYNLT1 (dynein light chain Tctex-type 1)
- E2F1 (E2F transcription factor 1)
- E2F5 (E2F transcription factor 5)
- EGFR (epidermal growth factor receptor)
- ELAVL1 (ELAV like RNA binding protein 1)
- ERBB2 (erb-b2 receptor tyrosine kinase 2)
- ESR1 (estrogen receptor 1)
- EZH2 (enhancer of zeste 2 polycomb repressive complex 2 subunit)
- EZR (ezrin)
- FANCD2 (FA complementation group D2)
- FANCE (FA complementation group E)
- FBXO4 (F-box protein 4)
- FEN1 (flap structure-specific endonuclease 1)
- FOXM1 (forkhead box M1)
- GJA1 (gap junction protein alpha 1)
- GORASP1 (golgi reassembly stacking protein 1)
- H2AX (H2A.X variant histone)
- H3C1 (H3 clustered histone 1)
- HIRA (histone cell cycle regulator)
- HSPB1 (heat shock protein family B (small) member 1)
- ID2 (inhibitor of DNA binding 2)
- IKBKB (inhibitor of nuclear factor kappa B kinase subunit beta)
- IKZF1 (IKAROS family zinc finger 1)
- IL4R (interleukin 4 receptor)
- JAK1 (Janus kinase 1)
- JUN (Jun proto-oncogene, AP-1 transcription factor subunit)
- KAT7 (lysine acetyltransferase 7)
- KIZ (kizuna centrosomal protein)
- KMT2A (lysine methyltransferase 2A)
- KSR1 (kinase suppressor of ras 1)
- LATS2 (large tumor suppressor kinase 2)
- LBR (lamin B receptor)
- LIG1 (DNA ligase 1)
- LIG3 (DNA ligase 3)
- LIMK1 (LIM domain kinase 1)
- LIMK2 (LIM domain kinase 2)
- MAP2K1 (mitogen-activated protein kinase kinase 1)
- MAPK1 (mitogen-activated protein kinase 1)
- MAPK14 (mitogen-activated protein kinase 14)
- MAPK3 (mitogen-activated protein kinase 3)
- MAPKAPK2 (MAPK activated protein kinase 2)
- MCM2 (minichromosome maintenance complex component 2)
- MCM3 (minichromosome maintenance complex component 3)
- MDC1 (mediator of DNA damage checkpoint 1)
- MDM2 (MDM2 proto-oncogene)
- MSN (moesin)
- MYBL2 (MYB proto-oncogene like 2)
- MYOD1 (myogenic differentiation 1)
- NABP2 (nucleic acid binding protein 2)
- NBN (nibrin)
- NF2 (NF2, moesin-ezrin-radixin like (MERLIN) tumor suppressor)
- NFKBIA (NFKB inhibitor alpha)
- NPAT (nuclear protein, coactivator of histone transcription)
- NPM1 (nucleophosmin 1)
- NR3C1 (nuclear receptor subfamily 3 group C member 1)
- ORC2 (origin recognition complex subunit 2)
- PGR (progesterone receptor)
- PLK1 (polo like kinase 1)
- POLL (DNA polymerase lambda)
- POLR2A (RNA polymerase II subunit A)
- PPP1R1C (protein phosphatase 1 regulatory inhibitor subunit 1C)
- PPP1R2 (protein phosphatase 1 regulatory inhibitor subunit 2)
- PPP2CA (protein phosphatase 2 catalytic subunit alpha)
- PRKCA (protein kinase C alpha)
- PRKCB (protein kinase C beta)
- PRKCD (protein kinase C delta)
- PRKCI (protein kinase C iota)
- PRKCQ (protein kinase C theta)
- PRKCZ (protein kinase C zeta)
- PRKDC (protein kinase, DNA-activated, catalytic subunit)
- PSIP1 (PC4 and SRSF1 interacting protein 1)
- PTHLH (parathyroid hormone like hormone)
- PTPN11 (protein tyrosine phosphatase non-receptor type 11)
- RAD17 (RAD17 checkpoint clamp loader component)
- RAD18 (RAD18 E3 ubiquitin protein ligase)
- RAD50 (RAD50 double strand break repair protein)
- RAD9A (RAD9 checkpoint clamp component A)
- RAG2 (recombination activating 2)
- RASSF1 (Ras association domain family member 1)
- RB1 (RB transcriptional corepressor 1)
- RBL1 (RB transcriptional corepressor like 1)
- RCC1 (regulator of chromosome condensation 1)
- REV3L (REV3 like, DNA directed polymerase zeta catalytic subunit)
- RGCC (regulator of cell cycle)
- RNF7 (ring finger protein 7)
- RPA2 (replication protein A2)
- RPS6KB1 (ribosomal protein S6 kinase B1)
- RUNX2 (RUNX family transcription factor 2)
- SKP2 (S-phase kinase associated protein 2)
- SLBP (stem-loop histone mRNA binding protein)
- SMAD3 (SMAD family member 3)
- SMC1A (structural maintenance of chromosomes 1A)
- SMC3 (structural maintenance of chromosomes 3)
- SRC (SRC proto-oncogene, non-receptor tyrosine kinase)
- SREBF1 (sterol regulatory element binding transcription factor 1)
- STAT3 (signal transducer and activator of transcription 3)
- STIP1 (stress induced phosphoprotein 1)
- STMN1 (stathmin 1)
- STT3A (STT3 oligosaccharyltransferase complex catalytic subunit A)
- TFPT (TCF3 fusion partner)
- TICRR (TOPBP1 interacting checkpoint and replication regulator)
- TLK1 (tousled like kinase 1)
- TOB1 (transducer of ERBB2, 1)
- TOP2A (DNA topoisomerase II alpha)
- TP53 (tumor protein p53)
- TP73 (tumor protein p73)
- TRIM28 (tripartite motif containing 28)
- TSC2 (TSC complex subunit 2)
- USP37 (ubiquitin specific peptidase 37)
- WEE1 (WEE1 G2 checkpoint kinase)
- ZC3HC1 (zinc finger C3HC-type containing 1)
